regulation of stem cell population maintenance (GO:2000036)
Homo sapiens, miEAA, GO Annotations indirect mature

microRNAs (217):
hsa-miR-6502-3p, hsa-miR-5586-5p, hsa-miR-454-3p, hsa-let-7c-3p, hsa-miR-146a-5p, hsa-miR-1252-3p, hsa-miR-224-3p, hsa-miR-766-3p, hsa-miR-4720-3p, hsa-miR-8063, hsa-miR-760, hsa-miR-3926, hsa-miR-4438, hsa-miR-629-3p, hsa-miR-4639-3p, hsa-miR-17-3p, hsa-miR-34a-5p, hsa-miR-107, hsa-miR-548ar-3p, hsa-let-7g-3p, hsa-miR-3662, hsa-miR-548o-3p, hsa-miR-326, hsa-miR-218-5p, hsa-miR-4769-3p,
hsa-miR-6801-3p, hsa-miR-495-3p, hsa-miR-19b-3p, hsa-miR-3943, hsa-miR-6760-5p, hsa-miR-19b-2-5p, hsa-miR-361-5p, hsa-let-7a-2-3p, hsa-miR-29b-3p, hsa-miR-412-3p, hsa-let-7g-5p, hsa-miR-128-3p, hsa-miR-3199, hsa-miR-98-5p, hsa-miR-378a-5p, hsa-miR-30a-3p, hsa-miR-6869-5p, hsa-miR-892c-5p, hsa-miR-5681b, hsa-miR-508-3p, hsa-miR-877-3p, hsa-miR-2276-5p, hsa-miR-33b-3p, hsa-miR-519a-3p, hsa-miR-9-5p,
hsa-miR-154-5p, hsa-miR-219a-5p, hsa-miR-16-5p, hsa-miR-4458, hsa-miR-6878-5p, hsa-let-7c-5p, hsa-miR-4694-3p, hsa-miR-4691-5p, hsa-miR-506-5p, hsa-miR-30e-3p, hsa-miR-4782-3p, hsa-miR-509-5p, hsa-miR-648, hsa-miR-181b-5p, hsa-miR-196a-5p, hsa-miR-519b-3p, hsa-miR-548ah-3p, hsa-miR-183-5p, hsa-miR-15a-5p, hsa-miR-490-3p, hsa-miR-181c-5p, hsa-miR-221-3p, hsa-miR-4313, hsa-miR-4738-3p, hsa-miR-370-3p,
hsa-miR-543, hsa-miR-6837-3p, hsa-miR-4262, hsa-miR-30d-3p, hsa-miR-145-5p, hsa-miR-330-5p, hsa-miR-642a-5p, hsa-miR-23a-3p, hsa-miR-2277-3p, hsa-miR-103a-2-5p, hsa-miR-4727-3p, hsa-miR-6817-5p, hsa-miR-6512-3p, hsa-miR-4445-5p, hsa-miR-6794-3p, hsa-miR-181a-5p, hsa-miR-935, hsa-miR-421, hsa-let-7d-5p, hsa-miR-744-5p, hsa-miR-627-3p, hsa-miR-125b-5p, hsa-miR-518c-5p, hsa-miR-16-1-3p, hsa-miR-3660,
hsa-miR-122-5p, hsa-miR-4257, hsa-miR-6857-5p, hsa-miR-522-3p, hsa-miR-374b-3p, hsa-miR-591, hsa-miR-652-3p, hsa-miR-5003-3p, hsa-miR-181d-5p, hsa-miR-19b-1-5p, hsa-miR-125a-5p, hsa-miR-33b-5p, hsa-miR-142-3p, hsa-miR-185-3p, hsa-miR-185-5p, hsa-miR-491-5p, hsa-miR-301b-3p, hsa-miR-222-5p, hsa-miR-367-3p, hsa-miR-519c-3p, hsa-miR-106a-5p, hsa-miR-23b-3p, hsa-miR-92b-3p, hsa-miR-365b-5p, hsa-miR-204-5p,
hsa-miR-3191-5p, hsa-miR-3143, hsa-miR-4668-3p, hsa-miR-6815-3p, hsa-miR-548au-3p, hsa-miR-509-3-5p, hsa-miR-6847-5p, hsa-miR-4500, hsa-miR-520f-5p, hsa-miR-4778-3p, hsa-miR-423-3p, hsa-miR-6858-3p, hsa-let-7b-5p, hsa-miR-548am-3p, hsa-miR-615-3p, hsa-miR-4744, hsa-miR-4775, hsa-miR-363-3p, hsa-miR-1304-5p, hsa-miR-4698, hsa-miR-193b-3p, hsa-miR-10a-3p, hsa-miR-17-5p, hsa-miR-124-3p, hsa-miR-7703,
hsa-let-7i-5p, hsa-miR-93-5p, hsa-miR-1296-3p, hsa-miR-6766-3p, hsa-miR-340-5p, hsa-miR-1245b-3p, hsa-miR-296-5p, hsa-miR-6830-3p, hsa-miR-1200, hsa-miR-490-5p, hsa-miR-1244, hsa-miR-889-3p, hsa-miR-32-5p, hsa-miR-485-5p, hsa-miR-1264, hsa-miR-633, hsa-miR-6764-3p, hsa-miR-30b-5p, hsa-miR-4469, hsa-miR-3121-3p, hsa-miR-4796-3p, hsa-miR-493-5p, hsa-miR-139-3p, hsa-miR-6792-3p, hsa-miR-6749-3p,
hsa-miR-1236-3p, hsa-miR-19a-5p, hsa-miR-365a-5p, hsa-miR-6754-3p, hsa-miR-6892-3p, hsa-miR-93-3p, hsa-miR-33a-5p, hsa-let-7e-5p, hsa-miR-3529-3p, hsa-miR-130b-3p, hsa-miR-1-3p, hsa-miR-9500, hsa-miR-4804-3p, hsa-miR-3688-3p, hsa-miR-4325, hsa-miR-4526, hsa-miR-196b-5p, hsa-miR-155-5p, hsa-miR-6720-5p, hsa-miR-202-3p, hsa-miR-23c, hsa-miR-92a-3p, hsa-miR-335-3p, hsa-miR-6875-3p, hsa-miR-25-3p,
hsa-miR-4450, hsa-miR-1297, hsa-miR-2052, hsa-let-7f-5p, hsa-miR-548s, hsa-miR-6810-3p, hsa-miR-4509, hsa-miR-194-5p, hsa-miR-331-3p, hsa-miR-26a-5p, hsa-miR-3194-5p, hsa-miR-8052, hsa-miR-4261, hsa-miR-3978, hsa-let-7a-5p, hsa-miR-6824-3p, hsa-miR-4418
